Phenotype: Perseverative thought
Species: Homo sapiens
Database: Human Phenotype Ontology gene annotations
Description: The repetitive production of the same response to different commands.
Identifier: HP:0030223
Synonyms: Perseveration; Perseverative behavior; Perseverative behaviour
Parent terms: is a Disordered formal thought process

Genes with this phenotype in their diseases (20):
- CHCHD10 (coiled-coil-helix-coiled-coil-helix domain containing 10): Frontotemporal dementia with motor neuron disease (ORPHA:275872, occasional)
- CHMP2B (charged multivesicular body protein 2B): Behavioral variant of frontotemporal dementia (ORPHA:275864, very frequent); Progressive non-fluent aphasia (ORPHA:100070, occasional)
- CIC (capicua transcriptional repressor): intellectual developmental disorder, autosomal dominant 45 (OMIM:617600, 1/5)
- FUS (FUS DNA/RNA binding protein): Frontotemporal dementia with motor neuron disease (ORPHA:275872, occasional)
- GRN (granulin precursor): Behavioral variant of frontotemporal dementia (ORPHA:275864, very frequent); GRN-related frontotemporal lobar degeneration with Tdp43 inclusions (OMIM:607485); Progressive non-fluent aphasia (ORPHA:100070, occasional)
- MAPT (microtubule associated protein tau): Pick disease (OMIM:172700); Behavioral variant of frontotemporal dementia (ORPHA:275864, very frequent); Progressive non-fluent aphasia (ORPHA:100070, occasional)
- NONO (non-POU domain containing octamer binding): intellectual developmental disorder, X-linked, syndromic 34 (OMIM:300967, 1/1)
- NOTCH3 (notch receptor 3): cerebral arteriopathy, autosomal dominant, with subcortical infarcts and leukoencephalopathy, type 1 (OMIM:125310, 1/1)
- NPC2 (NPC intracellular cholesterol transporter 2): Niemann-Pick disease, type C2 (OMIM:607625)
- PRNP (prion protein (Kanno blood group)): Familial Alzheimer-like prion disease (ORPHA:280397, very frequent); Gerstmann-Straussler-Scheinker syndrome (OMIM:137440)
- PSEN1 (presenilin 1): Pick disease (OMIM:172700); Behavioral variant of frontotemporal dementia (ORPHA:275864, very frequent); Progressive non-fluent aphasia (ORPHA:100070, occasional)
- SQSTM1 (sequestosome 1): Behavioral variant of frontotemporal dementia (ORPHA:275864, very frequent); Frontotemporal dementia with motor neuron disease (ORPHA:275872, occasional)
- TACO1 (translational activator of cytochrome c oxidase I): mitochondrial complex IV deficiency, nuclear type 8 (OMIM:619052, 2/5)
- TARDBP (TAR DNA binding protein): amyotrophic lateral sclerosis type 10 (OMIM:612069); Frontotemporal dementia with motor neuron disease (ORPHA:275872, occasional)
- TBK1 (TANK binding kinase 1): Frontotemporal dementia with motor neuron disease (ORPHA:275872, occasional)
- TMEM106B (transmembrane protein 106B): Behavioral variant of frontotemporal dementia (ORPHA:275864, very frequent); Progressive non-fluent aphasia (ORPHA:100070, occasional)
- TREM2 (triggering receptor expressed on myeloid cells 2): Behavioral variant of frontotemporal dementia (ORPHA:275864, very frequent); Progressive non-fluent aphasia (ORPHA:100070, occasional)
- TTPA (alpha tocopherol transfer protein): familial isolated deficiency of vitamin E (OMIM:277460, 1/1)
- USP7 (ubiquitin specific peptidase 7): Hao-Fountain syndrome due to USP7 mutation (OMIM:616863)
- VCP (valosin containing protein): Behavioral variant of frontotemporal dementia (ORPHA:275864, very frequent); Frontotemporal dementia with motor neuron disease (ORPHA:275872, occasional); Progressive non-fluent aphasia (ORPHA:100070, occasional)
